# positive regulation of macrophage inflammatory protein 1 alpha production (GO:0071642)

Organism: Rattus norvegicus
Source: miEAA, GO Annotations indirect mature

microRNAs (1):
rno-miR-141-3p
